# LRRC8C

Organism: Homo sapiens
Source: miEAA, NPInter mature

microRNAs (20):
hsa-miR-1200, hsa-miR-130a-3p, hsa-miR-181a-3p, hsa-miR-181b-5p, hsa-miR-181c-3p, hsa-miR-181d-5p, hsa-miR-190a-5p, hsa-miR-2053, hsa-miR-23a-3p, hsa-miR-23b-3p, hsa-miR-27b-3p, hsa-miR-3163, hsa-miR-323a-3p, hsa-miR-4262, hsa-miR-4282, hsa-miR-452-3p, hsa-miR-569, hsa-miR-9-3p, hsa-miR-943, hsa-miR-98-5p
